proton-transporting ATP synthase complex
Escherichia coli K-12, Gene Ontology annotations

A proton-transporting two-sector ATPase complex that catalyzes the phosphorylation of ADP to ATP during oxidative phosphorylation. The complex comprises a membrane sector (F0) that carries out proton transport and a cytoplasmic compartment sector (F1) that catalyzes ATP synthesis by a rotational mechanism; the extramembrane sector (containing 3 a and 3 b subunits) is connected via the d-subunit to the membrane sector by several smaller subunits. Within this complex, the g and e subunits and the 9-12 c subunits rotate by consecutive 120 degree angles and perform parts of ATP synthesis. This movement is driven by the hydrogen ion electrochemical potential gradient.

Identifier: GO:0045259
Synonyms: F1-F0 complex; hydrogen-translocating F-type ATPase complex; hydrogen-transporting ATP synthase complex
Parent terms: is a proton-transporting two-sector ATPase complex; is a cation channel complex; is a respiratory chain complex; is a catalytic complex
Aspect: cellular component
Evidence codes: IBA biological aspect of ancestor; IEA electronic annotation; IPI physical interaction

Genes annotated directly (9):
- atpA (ATP synthase F1 complex subunit alpha): part of, IPI PMID:28001127; IEA; IBA
- atpB (ATP synthase Fo complex subunit a): part of, IPI PMID:28001127; IEA; IBA
- atpC (ATP synthase F1 complex subunit epsilon): part of, IPI PMID:28001127; IEA; IBA
- atpD (ATP synthase F1 complex subunit beta): part of, IPI PMID:28001127; IEA; IBA
- atpE (ATP synthase Fo complex subunit c): part of, IPI PMID:28001127; IEA; IBA
- atpF (ATP synthase Fo complex subunit b): part of, IPI PMID:28001127; IEA; IBA
- atpG (ATP synthase F1 complex subunit gamma): part of, IPI PMID:28001127; IEA; IBA
- atpH (ATP synthase F1 complex subunit delta): part of, IPI PMID:28001127; IBA
- fliI (flagellar export ATPase FliI): part of, IBA
